# PE(18:4(6Z,9Z,12Z,15Z)/22:6(4Z,7Z,10Z,13Z,16Z,19Z))

Organism: Homo sapiens
Source: Harmonizome dataset HMDB Metabolites of Enzymes
Set type: metabolite
Association: protein-metabolite associations by manual literature curation
Measurement: association by literature curation

Genes (42):
CEPT1, PLA2G10, PLA2G5, PLD1, PLD4, PLSCR3, ATP8A2, ATP8B4, NAPEPLD, PLSCR4, PLA2G2F, ATP11C, PLA2G6, SELENOI, ATP8A1, ABHD4, ATP11B, PLA2G2D, ATP8B2, PEBP1, ATP10D, PEBP4, PLTP, ATP11A, ATP8B1,
ATP10B, PLA2G4B, PLSCR2, PLA2G4A, PLD2, PLA2G1B, PLA2G12B, ATP8B3, PLA2G3, PISD, PLSCR5, PLD3, ATP9A, PEMT, PLSCR1, ATP10A, PLA2G2E

Link: http://www.hmdb.ca/metabolites/HMDB09210
